# GOBP_CELLULAR_RESPONSE_TO_SALT

Organism: Mus musculus
Source: MSigDB 2026.2.Mm, GO biological process

cellular response to salt

Members (8):
- Atg7 (autophagy related 7)
- Daxx (Fas death domain-associated protein)
- Enpp1 (ectonucleotide pyrophosphatase/phosphodiesterase 1)
- Hnrnpa1 (heterogeneous nuclear ribonucleoprotein A1)
- Hsf1 (heat shock factor 1)
- Mapk13 (mitogen-activated protein kinase 13)
- Xpo1 (exportin 1)
- Zc3h12a (zinc finger CCCH type containing 12A)

Exact source: GO:1902075
